Organism: Arabidopsis thaliana
Source: Gene Ontology annotations
Aspect: molecular function
Evidence codes: EXP inferred from experiment; IEA electronic annotation; ISS sequence or structural similarity

Genes annotated directly (4):
- AT3G11630 (Thioredoxin superfamily protein): enables, EXP PMID:12084836; IEA
- 2-Cys Prx B: enables, IEA; ISS
- PER1: enables, IEA; ISS
- PRXQ (Thioredoxin superfamily protein): enables, IEA

GO term: thioredoxin-dependent peroxiredoxin activity
Catalysis of the reaction: [thioredoxin]-dithiol + a hydroperoxide = [thioredoxin]-disulfide + an alcohol + H2O.
Identifier: GO:0140824
Parent terms: is a peroxiredoxin activity
